Ritscher-Schinzel syndrome 1
Rattus norvegicus, Alliance of Genome Resources disease annotations

A Ritscher-Schinzel syndrome that has material basis in homozygous mutation in the KIAA0196 gene on chromosome 8q24.

Identifier: DOID:0060571
Synonyms: RTSC1
Parent terms: is a autosomal recessive disease; is a Ritscher-Schinzel syndrome
Evidence codes: IEA electronic annotation

Associated genes (1):
- Washc5 (WASH complex subunit 5): implicated via orthology, IEA based on WASHC5 (Hsa)
